Organism: Canis lupus familiaris
Source: Gene Ontology annotations
Aspect: cellular component
Evidence codes: IBA biological aspect of ancestor; IEA electronic annotation

Genes annotated directly (2):
- KIF23: part of, IBA; IEA
- NDEL1 (nudE neurodevelopment protein 1 like 1): part of, IBA; IEA

Genes annotated directly: part of, IBA (20):
- KIF12
- KIF13B
- KIF14
- KIF16B
- KIF17
- KIF18A
- KIF18B
- KIF19
- KIF20A
- KIF20B
- KIF21A
- KIF22
- KIF2B
- KIF2C
- KIF3C
- KIF5B
- KIF6
- KIF7
- KIF9
- LOC102153289 (kinesin-like protein KIF28P)

Genes annotated directly: part of, IEA (7):
A0A8I3P4P5, KIFAP3, KIFC3, KLC1, KLC3, KLC4, NDE1

Further genes annotated to more specific terms (2):
- KIF3A
- KIF3B

GO term: kinesin complex
Any complex that includes a dimer of molecules from the kinesin superfamily, a group of related proteins that contain an extended region of predicted alpha-helical coiled coil in the main chain that likely produces dimerization. The native complexes of several kinesin family members have also been shown to contain additional peptides, often designated light chains as all of the noncatalytic subunits that are currently known are smaller than the chain that contains the motor unit. Kinesin complexes generally possess a force-generating enzymatic activity, or motor, which converts the free energy of the gamma phosphate bond of ATP into mechanical work.
Identifier: GO:0005871
Parent terms: is a microtubule associated complex
Child terms with annotated genes: kinesin II complex (3)
